blood circulation (GO:0008015)
Homo sapiens, miEAA, GO Annotations indirect mature

microRNAs (362):
hsa-miR-615-3p, hsa-miR-548aj-3p, hsa-miR-939-3p, hsa-miR-7110-3p, hsa-miR-4447, hsa-miR-744-5p, hsa-miR-4701-3p, hsa-miR-873-3p, hsa-miR-3180, hsa-miR-150-5p, hsa-miR-130b-5p, hsa-miR-493-5p, hsa-miR-3940-5p, hsa-miR-3116, hsa-miR-5196-5p, hsa-miR-612, hsa-miR-1231, hsa-miR-5692c, hsa-miR-6848-5p, hsa-miR-448, hsa-miR-3681-5p, hsa-miR-130a-3p, hsa-miR-27b-3p, hsa-miR-498-5p, hsa-miR-7160-5p,
hsa-miR-23a-3p, hsa-miR-30c-5p, hsa-miR-363-3p, hsa-miR-32-5p, hsa-miR-7158-3p, hsa-miR-488-3p, hsa-miR-4666b, hsa-miR-5692b, hsa-miR-8073, hsa-miR-6860, hsa-miR-548x-5p, hsa-miR-4711-3p, hsa-miR-369-3p, hsa-miR-515-5p, hsa-miR-637, hsa-miR-367-3p, hsa-miR-4302, hsa-miR-125a-5p, hsa-miR-23a-5p, hsa-miR-548ah-3p, hsa-miR-1290, hsa-miR-92b-3p, hsa-miR-4520-2-3p, hsa-miR-876-5p, hsa-miR-200c-5p,
hsa-miR-195-5p, hsa-miR-1237-5p, hsa-miR-6849-3p, hsa-let-7c-3p, hsa-miR-6816-5p, hsa-miR-1228-3p, hsa-miR-371a-5p, hsa-miR-3120-5p, hsa-miR-125b-5p, hsa-miR-5194, hsa-miR-6873-3p, hsa-miR-383-3p, hsa-miR-4488, hsa-miR-532-3p, hsa-miR-5189-5p, hsa-miR-6738-5p, hsa-miR-6893-5p, hsa-miR-5589-3p, hsa-miR-4522, hsa-miR-5585-5p, hsa-miR-128-3p, hsa-miR-6724-5p, hsa-miR-223-3p, hsa-miR-6809-3p, hsa-miR-1262,
hsa-miR-186-5p, hsa-miR-942-5p, hsa-miR-6849-5p, hsa-miR-6892-3p, hsa-miR-6512-3p, hsa-miR-3156-3p, hsa-miR-6828-3p, hsa-miR-23b-5p, hsa-miR-4769-3p, hsa-miR-4470, hsa-miR-6867-5p, hsa-miR-513a-5p, hsa-miR-5009-3p, hsa-miR-767-5p, hsa-miR-4772-3p, hsa-miR-4520-3p, hsa-miR-4288, hsa-miR-490-5p, hsa-miR-3180-3p, hsa-miR-3196, hsa-miR-362-3p, hsa-miR-1285-3p, hsa-miR-2115-3p, hsa-miR-128-1-5p, hsa-miR-329-3p,
hsa-miR-98-5p, hsa-miR-519d-5p, hsa-miR-6720-5p, hsa-miR-6817-5p, hsa-miR-6877-5p, hsa-miR-6780b-5p, hsa-miR-429, hsa-miR-6773-5p, hsa-miR-607, hsa-miR-4464, hsa-miR-548t-3p, hsa-miR-4284, hsa-miR-374b-5p, hsa-miR-329-5p, hsa-miR-133b, hsa-miR-155-5p, hsa-miR-7849-3p, hsa-miR-590-3p, hsa-miR-4733-5p, hsa-miR-454-3p, hsa-miR-6776-5p, hsa-miR-4793-3p, hsa-miR-203b-3p, hsa-miR-513c-3p, hsa-miR-3187-5p,
hsa-miR-4635, hsa-miR-323a-3p, hsa-miR-1226-3p, hsa-miR-876-3p, hsa-miR-34a-5p, hsa-miR-3664-5p, hsa-miR-5004-5p, hsa-miR-196a-3p, hsa-miR-126-3p, hsa-miR-92a-3p, hsa-miR-1-3p, hsa-miR-4753-5p, hsa-miR-634, hsa-miR-548z, hsa-miR-4768-5p, hsa-miR-508-5p, hsa-miR-944, hsa-miR-513a-3p, hsa-miR-6728-3p, hsa-miR-6875-3p, hsa-miR-15a-5p, hsa-miR-548bb-3p, hsa-miR-302b-5p, hsa-miR-548aj-5p, hsa-miR-200b-3p,
hsa-miR-7703, hsa-miR-1244, hsa-miR-1248, hsa-miR-6808-5p, hsa-miR-6765-3p, hsa-miR-6852-5p, hsa-miR-6125, hsa-miR-653-5p, hsa-miR-3128, hsa-miR-548ae-3p, hsa-miR-4533, hsa-miR-371b-5p, hsa-miR-574-5p, hsa-miR-218-5p, hsa-miR-550a-3p, hsa-miR-24-3p, hsa-miR-1294, hsa-miR-4743-5p, hsa-miR-221-3p, hsa-miR-759, hsa-miR-4692, hsa-miR-3943, hsa-miR-1183, hsa-miR-6868-3p, hsa-miR-1-5p,
hsa-miR-4731-5p, hsa-miR-4719, hsa-miR-126-5p, hsa-miR-192-5p, hsa-miR-221-5p, hsa-let-7a-2-3p, hsa-miR-373-5p, hsa-miR-16-5p, hsa-miR-216a-3p, hsa-miR-25-3p, hsa-miR-3681-3p, hsa-miR-548aq-3p, hsa-miR-590-5p, hsa-miR-6072, hsa-miR-548ap-3p, hsa-miR-3942-3p, hsa-miR-8084, hsa-miR-140-5p, hsa-miR-345-3p, hsa-miR-27a-3p, hsa-miR-548g-5p, hsa-miR-520g-3p, hsa-miR-1246, hsa-miR-203a-3p, hsa-miR-651-5p,
hsa-miR-5011-3p, hsa-miR-6888-3p, hsa-miR-4666a-3p, hsa-miR-616-5p, hsa-miR-4514, hsa-miR-1276, hsa-miR-4748, hsa-miR-635, hsa-miR-4483, hsa-miR-8063, hsa-miR-342-5p, hsa-miR-6783-5p, hsa-miR-548c-3p, hsa-miR-2054, hsa-miR-302a-5p, hsa-miR-3184-5p, hsa-miR-3127-3p, hsa-miR-186-3p, hsa-miR-4797-5p, hsa-miR-6747-5p, hsa-miR-145-5p, hsa-miR-4433b-3p, hsa-miR-7850-5p, hsa-miR-4753-3p, hsa-miR-4801,
hsa-miR-6756-3p, hsa-miR-548d-3p, hsa-miR-6839-3p, hsa-miR-548ah-5p, hsa-miR-10a-5p, hsa-miR-31-5p, hsa-miR-548x-3p, hsa-miR-302d-5p, hsa-miR-374a-5p, hsa-miR-128-2-5p, hsa-miR-4480, hsa-miR-6742-3p, hsa-miR-6511b-5p, hsa-miR-646, hsa-miR-1224-5p, hsa-miR-4751, hsa-miR-629-3p, hsa-miR-557, hsa-miR-4731-3p, hsa-miR-3613-3p, hsa-miR-548h-3p, hsa-miR-423-5p, hsa-miR-4271, hsa-miR-608, hsa-miR-21-5p,
hsa-miR-6891-3p, hsa-miR-6734-5p, hsa-miR-3191-5p, hsa-miR-661, hsa-miR-4727-5p, hsa-miR-4469, hsa-miR-7152-3p, hsa-miR-4266, hsa-miR-378a-3p, hsa-miR-632, hsa-miR-520h, hsa-miR-1237-3p, hsa-miR-4697-5p, hsa-miR-548am-3p, hsa-miR-4651, hsa-miR-544a, hsa-miR-4668-3p, hsa-miR-4505, hsa-miR-6819-5p, hsa-miR-889-3p, hsa-miR-30b-5p, hsa-miR-6833-3p, hsa-miR-6514-3p, hsa-miR-548e-5p, hsa-miR-4693-5p,
hsa-miR-6774-5p, hsa-miR-3609, hsa-miR-4684-5p, hsa-miR-5787, hsa-miR-146a-5p, hsa-miR-4313, hsa-miR-4252, hsa-miR-6846-5p, hsa-miR-4472, hsa-miR-6738-3p, hsa-miR-4507, hsa-miR-1914-3p, hsa-miR-6890-3p, hsa-miR-500a-5p, hsa-miR-5088-3p, hsa-miR-6796-5p, hsa-miR-4529-3p, hsa-miR-133a-3p, hsa-miR-7977, hsa-miR-6811-5p, hsa-miR-5697, hsa-miR-507, hsa-miR-122-5p, hsa-miR-501-5p, hsa-miR-548aa,
hsa-miR-642a-5p, hsa-miR-5580-3p, hsa-miR-484, hsa-miR-3167, hsa-miR-6737-5p, hsa-miR-412-3p, hsa-miR-4725-3p, hsa-miR-519e-5p, hsa-miR-6742-5p, hsa-miR-1203, hsa-miR-3065-5p, hsa-miR-4795-3p, hsa-miR-3606-3p, hsa-miR-29a-3p, hsa-miR-766-3p, hsa-miR-5003-3p, hsa-miR-4301, hsa-miR-3151-5p, hsa-miR-1225-3p, hsa-miR-4698, hsa-miR-4659a-3p, hsa-miR-1304-3p, hsa-miR-3672, hsa-miR-1293, hsa-miR-6817-3p,
hsa-miR-4282, hsa-miR-767-3p, hsa-miR-8485, hsa-miR-6071, hsa-miR-5695, hsa-miR-491-5p, hsa-miR-4690-5p, hsa-miR-296-5p, hsa-miR-450a-5p, hsa-miR-6894-3p, hsa-miR-4287, hsa-miR-4747-5p, hsa-miR-137-3p, hsa-miR-6847-3p, hsa-miR-4685-3p, hsa-miR-200c-3p, hsa-miR-4664-5p, hsa-miR-548ac, hsa-miR-2276-5p, hsa-miR-548f-5p, hsa-miR-6736-5p, hsa-miR-129-5p, hsa-miR-940, hsa-miR-6864-3p, hsa-miR-335-5p,
hsa-let-7g-3p, hsa-miR-4448, hsa-miR-6812-5p, hsa-miR-4316, hsa-miR-372-5p, hsa-miR-4659b-3p, hsa-miR-145-3p, hsa-miR-7161-3p, hsa-miR-181b-5p, hsa-miR-548j-3p, hsa-miR-5586-3p, hsa-miR-605-5p
